Organism: Homo sapiens
Source: Enrichr library Rummagene signatures
Set type: gene sets mined from supplementary tables of open-access papers
Resource: https://rummagene.com/

Labelled up (39):
- PLCB4 (phospholipase C beta 4)
- B3GNT5 (UDP-GlcNAc:betaGal beta-1,3-N-acetylglucosaminyltransferase 5)
- ATL3 (atlastin GTPase 3)
- JMJD4 (jumonji domain containing 4)
- SDHAF3 (succinate dehydrogenase complex assembly factor 3)
- TRIB2 (tribbles pseudokinase 2)
- CYRIA (CYFIP related Rac1 interactor A)
- WNT6 (Wnt family member 6)
- GRHL3 (grainyhead like transcription factor 3)
- SOX11 (SRY-box transcription factor 11)
- CEP97 (centrosomal protein 97)
- SLC16A13 (solute carrier family 16 member 13)
- RPS6KA3 (ribosomal protein S6 kinase A3)
- HDGF (heparin binding growth factor)
- CDCA2 (cell division cycle associated 2)
- TMOD1 (tropomodulin 1)
- CD83 (CD83 molecule)
- PTDSS1 (phosphatidylserine synthase 1)
- GPR63 (G protein-coupled receptor 63)
- CORO1C (coronin 1C)
- KIF20A (kinesin family member 20A)
- IGF2BP3 (insulin like growth factor 2 mRNA binding protein 3)
- UCHL1 (ubiquitin C-terminal hydrolase L1)
- ILRUN (inflammation and lipid regulator with UBA-like and NBR1-like domains)
- CHST11 (carbohydrate sulfotransferase 11)
- PROX1 (prospero homeobox 1)
- NECTIN3 (nectin cell adhesion molecule 3)
- TMEM38A (transmembrane protein 38A)
- GPC2 (glypican 2)
- CHST2 (carbohydrate sulfotransferase 2)
- VSNL1 (visinin like 1)
- TTC9C (tetratricopeptide repeat domain 9C)
- DNM1L (dynamin 1L)
- DNMT3A (DNA methyltransferase 3 alpha)
- PCDH8 (protocadherin 8)
- BCL11A (BCL11 transcription factor A)
- TCF7L2 (transcription factor 7 like 2)
- IGF2BP2 (insulin like growth factor 2 mRNA binding protein 2)
- EPHA4 (EPH receptor A4)

Gene set: PMC3672751-bcr3403-S9.XLS-up In 2 datasets-Unnamed 21
Study: PMC3672751
